Compound: KU-60019
Species: Homo sapiens
Database: Probes & Drugs

Targets (7):
- PIK3C3 (phosphatidylinositol 3-kinase catalytic subunit type 3): biochemical pActivity 7.77
- PRKDC (protein kinase, DNA-activated, catalytic subunit): biochemical pActivity 6.9
- MTOR (mechanistic target of rapamycin kinase): biochemical pActivity 5.18
- PIK3CA (phosphatidylinositol-4,5-bisphosphate 3-kinase catalytic subunit alpha): biochemical pActivity 6.34
- ATM (ATM serine/threonine kinase): inhibitor; biochemical pActivity 8.2; cellular pActivity 6.83
- PIK3CB (phosphatidylinositol-4,5-bisphosphate 3-kinase catalytic subunit beta): biochemical pActivity 5.67
- ATR (ATR checkpoint kinase): cellular pActivity 4.88
